# positive regulation of cell migration (GO:0030335)

Organism: Caenorhabditis elegans
Source: WormEnrichr library GO Biological Process 2018
Set type: genes annotated to a Gene Ontology biological process

Genes (21):
- smp-2 (Sema domain-containing protein)
- ced-1 (Cell death abnormality protein 1)
- pat-3 (Integrin beta pat-3)
- mom-5 (Protein mom-5)
- pat-4 (Integrin-linked protein kinase homolog pat-4)
- gsk-3 (Glycogen synthase kinase-3)
- ced-7 (ABC transporter ced-7;ABC transporter domain-containing protein)
- unc-53 (Adapter protein unc-53;Calponin-homology (CH) domain-containing protein)
- ced-12 (Cell death abnormality protein 12)
- bar-1 (Beta-catenin/armadillo-related protein 1)
- mig-13 (Abnormal cell migration protein 13)
- cacn-1 (Splicing factor Cactin)
- unc-112 (Protein unc-112)
- egl-20 (Protein Wnt)
- ced-6 (Cell death protein 6)
- ced-5 (Dedicator of cytokinesis protein 1)
- ced-2 (Cell death abnormality protein 2;SH3 domain-containing protein)
- ced-10 (Ras-related protein ced-10)
- smp-1 (Sema domain-containing protein;Semaphorin-1A)
- rig-6 (Contactin rig-6)
- mab-20 (Semaphorin-2A)
